Organism: Caenorhabditis elegans
Source: WormEnrichr library Coexpression Predicted GO Biological Process 2018
Set type: genes predicted for the term from their co-expression with genes already linked to it

Genes (200):
gex-2, ani-1, soap-1, spt-5, spc-1, sur-2, sfa-1, pkn-1, sma-1, ric-8, mig-10, gck-4, syg-1, madd-2, ceh-44, src-1, xpo-1, zoo-1, rbr-2, dcp-66, ced-11, nhr-25, tlk-1, unc-73, nurf-1,
emb-5, csk-1, evl-14, alg-2, apr-1, vps-50, plx-1, ceh-20, cdh-4, mcd-1, mel-11, lin-15B, plx-2, sup-26, smk-1, lsy-12, aat-3, pha-4, cdc-25.2, dpy-22, clec-78, let-19, F33H2.3, crb-1, hcp-6,
dys-1, sli-1, daf-1, magi-1, fmi-1, sax-2, lin-36, unc-84, F14B4.1, sptf-3, abl-1, ebax-1, sax-7, lin-12, chd-3, ssl-1, mtm-3, pqn-80, mab-20, hmr-1, jmjd-2, ajm-1, sop-2, swsn-1, atg-2,
F47G4.4, cht-1, sam-10, lin-17, let-711, unc-44, spat-3, cnt-2, unc-5, gei-4, nrde-3, syd-2, lam-2, let-526, unc-33, vav-1, sup-37, epg-7, cdc-14, dlg-1, cls-3, cfz-2, kal-1, ldb-1, daf-19,
cpt-1, top-2, arid-1, pop-1, lgl-1, hmp-1, epi-1, zfp-1, sor-1, let-413, zag-1, sdc-1, sax-3, egl-46, mbk-2, ptrn-1, lin-59, nsy-1, set-16, nono-1, let-765, mig-15, lrp-2, tln-1, sftb-1,
dot-1.1, sma-9, hbl-1, lin-13, K11G12.6, dpy-28, ddr-1, pbrm-1, lin-66, sec-16A.2, tol-1, bet-1, efn-4, daf-3, ptp-3, R09E10.5, unc-34, let-418, pqe-1, rpm-1, sdn-1, grdn-1, elks-1, trr-1, lrch-1,
ama-1, egl-27, mep-1, taf-1, lam-1, tam-1, snx-27, ubr-5, pat-3, phf-10, ccar-1, sdc-3, cam-1, dpy-27, spr-4, klp-20, dgn-1, jac-1, lin-38, unc-70, unc-40, wnk-1, cbp-1, apa-2, hsp-3,
set-26, rme-6, vab-1, snrp-200, eya-1, prp-8, sea-2, git-1, hst-3.2, syg-2, mcm-7, lrk-1, afd-1, mrck-1, amx-1, myrf-2, coh-1, unc-71, ain-2, atg-9, ten-1, cdh-3, mec-8, jmjd-3.1, toca-1

Set: regulation of vulval development (GO:0040028)
